# inorganic diphosphate transport

Organism: Xenopus tropicalis
Source: Gene Ontology annotations
Aspect: biological process
Evidence codes: IBA biological aspect of ancestor

The directed movement of inorganic diphosphate into, out of or within a cell, or between cells, by means of some agent such as a transporter or pore.

Genes annotated directly (1):
- enpp1 (ectonucleotide pyrophosphatase/phosphodiesterase 1): involved in, IBA

Identifier: GO:0030505
Synonyms: inorganic pyrophosphate transport
Parent terms: is a inorganic anion transport
